ZNF710 (zinc finger protein 710)
Homo sapiens, ChEA3 tissue library, skin

Content: genes co-expressed with the factor in samples of this tissue

Co-expressed genes (300):
MARK2 MAP7D1 FURIN MINK1 JUP CNOT12 FZR1 ATXN7L3 KLHL25 CEP170B SBF1 DNAJC5 OGDH PHRF1 TOLLIP REXO1 SLC22A23 ST14 DAB2IP NOTCH1 ZDHHC5 SCRIB EPHB3 ZDHHC18 RAB35
PBX2 GRK2 LAD1 SACK1H BAIAP2 TMEM259 STRN4 KDM5C ERF SH3BP1 PLXNB2 DDR1 FBRS MAPKAPK2 WDTC1 CAPN1 SFN ZNF316 ITPKC EFNB1 PWWP2B PLD2 SLC27A4 EPS8L2 TJP2
SREBF2 ZNF282 DGCR2 FBXL19 ARHGEF18 TMEM63B CDC42BPB MICALL1 SACK1G DNM2 UPF1 CDC34 ZNF777 LDB1 B4GALNT3 ZNF598 SNX33 DVL1 TMBIM1 RP11-2C24.9 TNIP1 GNA15 CSNK1G2 HR BCR
UBAP1 EPHB4 TICAM1 PKP3 N4BP1 SRC IL4R VPS37C RELA POLR2A PKP1 LEMD2 FOXK2 CAMSAP1 TGM1 GIPC1 GJB3 CLUH SBNO2 MARK4 MTA2 SLC2A1 ADAM15 TMEM102 SH3GLB2
ZBTB7B CRYBG2 C1orf116 NHSL3 TRIM29 CCAR2 PPP1R13L HNRNPUL2-BSCL2 KRT17 SPINT1 LLGL1 CAPN15 PIEZO1 DGKZ MYO18A GNB2 CLTB BCL9L DNAJB2 HSPB1 DCAF15 IRX4 SCAF1 PIM1 RALY
GRHL3 CIC AXIN1 ESRP2 SEPTIN9 LIMK2 CNOT3 CLSTN1 ZNF219 SLC20A2 GSK3A GPRIN1 HSF1 RXRA PLEKHM1 UBTF BAG6 GPC1 DAPK3 CTDP1 FSCN1 KDM6B MAP2K7 TBC1D9B SMURF1
TLE5 CPTP ZNF653 TNFAIP1 KCTD11 LLGL2 PPARD DTX2 SMARCA4 WIZ SIN3B CELSR2 KLF16 CBARP SEC16A PPP1R9B ZNF865 BRD1 MFN2 NCOR2 RNF126 IFFO2 NIBAN2 GRB7 SEMA3F
SSH3 ITPR3 SLC44A2 GTPBP1 PLEKHG3 WNT7B CBLC H1-10 WASF2 CACNG4 RAB11B ZNF592 MACROH2A2 MIB2 ITPRIP NCK2 STK11 AKT2 PPL EVI5L ABHD17A PLEKHM2 MAML1 AGAP3 GAK
PPP2R5B MBD1 RANBP3 TOM1L2 HS6ST1 PPP6R1 HIP1R SRMS ZNF385A SLC6A9 CTXN1 AP2A2 AP1B1 UBN1 HGS FKBP8 STIM1 ST6GALNAC5 WDR82 EHD1 MAFK HOMER3 MDFI RABL6 TBC1D10A
TNRC18 ABTB2 TNK2 CUL9 SF1 KCTD5 CDC42EP1 KRT6A TRAF7 ZNF787 FOXP4 ARL8A NELFB NDST1 SLC66A2 ARHGEF5 SREBF1 ZC3H3 ULK1 SMARCB1 TMEM132A F2RL1 RALGDS NECTIN1 CYFIP1
EFNB2 PFKL LRP5 TCF3 GLYR1 DUOXA1 USF2 CHMP4B ARAP1 STARD3 ELF4 CCDC85C RAI1 VPS37B CITED4 BAHD1 INAVA KHNYN EHBP1L1 ARHGAP27 SF3A2 CCDC9 SAFB GATAD2A MAPKBP1
SUN2 TBC1D14 SYNGR2 MEF2D ALDH4A1 DGCR8 SNRNP70 ARHGAP23 DLGAP4 ELMO3 RBM15B PSMD3 CES2 AP2A1 OPLAH RTKN UBA1 CASKIN2 RARG TSC22D4 CRTC2 SCAP ANAPC2 SLC12A4 LYPD3
